Organism: Macaca mulatta
Source: Gene Ontology annotations
Aspect: biological process
Evidence codes: IEA electronic annotation

Genes annotated directly (2):
- LRPPRC (leucine rich pentatricopeptide repeat containing): involved in, IEA
- SLIRP (SRA stem-loop interacting RNA binding protein): involved in, IEA

GO term: negative regulation of mitochondrial mRNA catabolic process
Any process that stops, prevents or reduces the frequency, rate or extent of mitochondrial mRNA catabolic process.
Identifier: GO:1905638
Synonyms: down regulation of mitochondrial mRNA catabolic process; down-regulation of mitochondrial mRNA catabolic process; downregulation of mitochondrial mRNA catabolic process
Parent terms: is a negative regulation of mitochondrial RNA catabolic process; is a negative regulation of mRNA catabolic process; is a regulation of mitochondrial mRNA catabolic process
Regulates: negatively regulates mitochondrial mRNA catabolic process
